Structure: adult fan-shaped body layer 6 tangential neuron
Species: Drosophila melanogaster
Database: Alliance of Genome Resources curated wild-type expression
Description: Any neuron (FBbt:00005106) that has synaptic IO throughout some fan-shaped body layer 6 (FBbt:00007493).
Identifier: FBbt:00007536
Synonyms: fan shaped neuron F6; fan-shaped neuron F6; FB6
Parent terms: is a adult dorsal fan-shaped body tangential neuron
Child terms with annotated genes: adult fan-shaped body layer 6 neuron of CP2 lineage (2)

Genes expressed here (1):
- AstA-R1 (Allatostatin A receptor 1): (adult stage, in situ reporter) PMID:34696823

Further genes annotated to more specific terms (1):
ple
